# NAD+ nucleosidase activity (GO:0003953)

Organism: Homo sapiens
Source: miEAA, GO Annotations indirect mature

microRNAs (24):
- hsa-miR-6777-3p
- hsa-miR-3130-5p
- hsa-miR-1912-3p
- hsa-miR-4659a-5p
- hsa-miR-218-1-3p
- hsa-miR-4539
- hsa-miR-4482-5p
- hsa-miR-203a-5p
- hsa-miR-659-3p
- hsa-miR-19a-5p
- hsa-miR-3613-3p
- hsa-miR-4659b-5p
- hsa-miR-335-5p
- hsa-miR-4714-5p
- hsa-miR-19b-1-5p
- hsa-miR-140-3p
- hsa-miR-4691-3p
- hsa-miR-5590-5p
- hsa-miR-1295b-5p
- hsa-miR-146a-3p
- hsa-miR-218-5p
- hsa-miR-4776-3p
- hsa-miR-5692a
- hsa-miR-19b-2-5p
